microRNA set: chr14 55086524 55111037
Species: Sus scrofa
Database: miEAA, miRBase Cluster precursor

microRNAs (2):
ssc-mir-185 ssc-mir-1306
